# WRKY50 (AT5G26170) (part 4 of 4)

Organism: Arabidopsis thaliana
Source: AGRIS AtRegNet

DAP-seq targets, PMID 27203113, continued:
CAD1, CAD5, CAD6, CAD9, CAF1a, CAF1b, CAK4, CAL, CALS1, CALS5, CalS7, CAM3, CAM5, CAM8, CAM9, CAMBP25, CAMS1, Cand1, Cand6, Cand7, CARA, CARB, CAS1, CASP5, CAT1,
CAT2, CAT3, CAT6, CAX4, CAX5, CB5-A, CB5-C, CB5-E, CBF1, CBL1, CBL10, CBL5, CBL6, CBL7, CBL9, CBR, CBSX6, CCC1, CCD8, CcdA, CCH, CCMH, CCOAMT, CCP3, CCR1,
CCR2, CCR3, CCR4, CCS52A2, CCT, CCX4, CDA1, CDC27a, CDC48, CDEF1, CDKB1;2, CDL1, CDPK1, CDPK2, CDPK6, CDPMEK, CDS2, CDS4, CDSP32, CDT1B, CEF, CEJ1, CEN2, CENP-C, CEP1,
CER2, CER3, CER7, CER9, CERK1, CES, CES101, CESA1, CESA10, CESA2, CESA4, CEV1, CF9, CFM2, CGLD27, CHIA, ChiC, CHIP, CHL-CPN10, CHLM, CHR11, CHR17, CHR18, chr31, CHR38,
CHR4, CHR5, CHX12, CHX16, CHX17, CHX19, CHX24, CHX27, chx28, CHX9, CHY1, CIB22, CIB5, CID10, CID3, CID5, CID9, CIL, CINV1, CINV2, CIP1, CIP111, CIP4.1, CIP7, CIPK1,
CIPK12, CIPK13, CIPK16, CIPK17, CIPK18, CIPK19, CIPK20, CIPK21, CIPK23, CIPK25, CIPK4, CIPK7, CIPK8, CK1, CKB3, CKI1, ckl12, CKL2, ckl4, CKS, CKX4, CKX5, CKX7, CLA1, CLASP,
CLC-A, CLC-C, CLC-D, CLC2, CLE1, CLE12, CLE14, CLE17, CLE18, CLE19, CLE20, CLE27, CLE41, CLE43, CLE44, CLE5, CLE6, CLE9, CLF, CLL1, CLPB4, CLPC1, CLPS5, CM1, CM2,
CM3, CML11, CML43, CMPG2, CMT1, CMT3, CNBT1, CNGC10, CNGC11, CNGC13, CNGC17, CNGC19, CNGC3, CNGC8, CNGC9, CNI1, CNX5, COBL1, COBL7, COI1, COL9, COP1, COP13, COP9, COPT2,
COQ3, COR27, COR413IM1, COS1, COW1, COX19-1, COX19-2, CP1, CP12-2, CPC, CPD, CPFTSY, CPK1, CPK16, CPK18, CPK2, CPK21, CPK23, CPK26, CPK27, CPK30, CPK31, CPK32, CPK33, CPK5,
CPK7, CPR5, CPSF160, CPSF30, CPSUFE, CPT, cPT1, cPT6, CPZ, CR88, CRB, CRCK1, CRCK3, CRF10, CRF11, CRF12, CRF3, CRF4, CRF5, CRF6, CRK, CRK1, CRK10, CRK11, CRK12,
CRK13, CRK14, CRK16, CRK18, CRK2, CRK23, CRK24, CRK27, CRK28, CRK3, CRK31, CRK32, CRK36, CRK38, CRK39, CRK41, CRK5, CRK7, CRK8, CRL1, CRL2, CRLK1, CRN, CRR1, CRR7,
CRT1b, CRT3, CSA1, CSD2, CSLA02, CSLA03, CSLA07, CSLA11, CSLA14, CSLB01, CSLC04, CSLC6, CSLD2, CSLD5, CSLD6, CSLE1, CSLG1, CSLG2, CSN5A, CSN5B, CSN6A, CSN6B, CSP41A, CST, CSY2,
CT-BMY, CTEXP, CTF18, CTL2, CTR1, CUC2, CUL2, CUL3, CVL1, CW9, CWINV2, CWINV5, CXE5, CXIP2, CYCA1;1, CYCA2;3, CYCA3;4, CYCB2;2, CYCD1;1, CYCD2;1, CYCD3;1, CYCD3;2, CYCD3;3, CYCD4;1, CYCD4;2,
CYCD5;1, CYCD6;1, CYCH;1, CYCP2;1, cycp3;1, CYCP4;1, CYP38, CYP5, CYP51G2, CYP702A3, CYP702A5, CYP702A7P, CYP704A1, CYP705A12, CYP705A13, CYP705A18, CYP705A2, CYP705A22, CYP705A23, CYP705A24, CYP705A3, CYP705A33, CYP705A4, CYP705A5, CYP705A8,
CYP706A3, CYP706A4, CYP706A5, CYP706A7, CYP707A1, CYP707A3, CYP708A2, CYP709B2, CYP71, CYP710A1, CYP710A3, CYP710A4, CYP715A1, CYP71A12, CYP71A13, CYP71A19, CYP71A21, CYP71A22, CYP71B19, CYP71B22, CYP71B23, CYP71B24, CYP71B27, CYP71B3, CYP71B30P,
CYP71B34, CYP71B36, CYP71B37, CYP71B38, CYP71B4, CYP71B6, CYP71B7, CYP721A1, CYP722A1, CYP724A1, CYP72A7, CYP72A8, CYP72A9, CYP72C1, CYP735A1, CYP735A2, CYP76C3, CYP76C4, CYP76C5, CYP76C6, CYP76G1, CYP78A5, CYP78A7, CYP78A8, CYP79B2,
CYP81D2, CYP81D3, CYP81D7, CYP81D8, CYP81F2, CYP81F3, CYP81H1, CYP81K1, CYP81K2, CYP82C2, CYP82C3, CYP82F1, CYP83B1, CYP84A4, CYP86A2, CYP86A4, CYP86A7, CYP86C1, CYP89A2, CYP89A5, CYP91A2, CYP94B1, CYP94B2, CYP94C1, CYP94D1,
CYP96A1, CYP96A13, CYP96A14P, CYP96A4, CYP96A5, CYP97A3, CYP98A3, CYS2, CYSC1, CYSD1, CYT1, CYTC6A, CZF1, D27, D2HGDH, DA1, DAG2, DAR5, DAR6, DAR7, DAW1, DAZ2, DCAF1, DCL2, DCL3,
DCL4, DCP5, DD18, DDB1A, DDI1, DEAR2, DEG11, DEG12, DEG2, DEG7, DEG8, DEG9, DEK1, DEL1, DELTA-OAT, DELTA-TIP, DER2.1, DER2.2, DET2, DET3, DEX1, DFB, DFC, DFD, DFL1,
DFR, DGAT3, DGK2, DGS1, DIN2, DIN9, DIR6, DL1, DL1C, DL3, DLAH, DME, DML2, DML3, DMP1, DMR6, DMT2, DOF1, DOF2, DOF4.5, DOGT1, DOT2, DPA, DPD1, DPL1,
DR4, DRB4, DREB1A, DREB26, DREB2C, DRH1, DRIP1, DRIP2, DRL1, DRM2, DRM3, DSEL, DSPTP1, DTA2, DTX35, DUF4, DUF6, DUF7, DUF9, DUR3, DWA3, DWF1, DWF4, DXR, E2F3,
EARLI1, EB1a, EB1B, EBS1, EC1.4, ECA2, ECA3, ECB2, ECIP1, ECT1, ECT8, EDA10, EDA12, EDA16, EDA18, EDA2, EDA21, EDA3, EDA31, EDA32, EDA36, EDA39, EDA40, EDA6, EDA7,
EDA8, EDL1, EDL2, EDR1, EDR2, EDS1, EDS16, EDS5, EEL, EER4, EER5, EFE, EFR, EHD2, EIF3A, EIF3B-2, EIF3C, EIF4A-2, EIF4A1, EIF4B1, eIF6A, EIL3, EIN2, EIN3, ELC-Like,
ELF4, ELF4-L1, ELF4-L2, ELF4-L4, ELF5A-3, ELF6, ELF7, ELF9, ELI3-2, ELIP1, ELIP2, emb1067, emb1211, EMB1241, EMB1290, EMB1303, emb1345, emb1379, EMB140, emb1441, EMB1444, emb1507, EMB1895, emb1974, emb1997,
emb2004, emb2076, EMB2083, emb2170, EMB2247, emb2386, emb2411, EMB2421, EMB2423, emb2444, EMB2744, EMB2745, emb2746, EMB2759, EMB2766, EMB2768, EMB2773, EMB2788, EMB2799, EMB2804, EMB2816, EMB3006, EMB3011, EMB3012, EMB3101,
EMB3114, EMB3127, EMB3129, EMB3136, EMB3137, EMB3142, EMB3147, EME1A, EME1B, EMF2, EML1, EMS1, ENGase85A, ENGase85B, ENODL1, ENODL11, ENODL12, ENODL14, ENODL15, ENODL16, ENODL17, ENODL18, ENODL22, ENP, ENT4,
EP1, EP3, EPC1, EPF1, EPF2, ERCC1, ERD1, ERD2, ERD2B, ERD3, ERD4, ERD5, ERD6, ERDL6, ERF-1, ERF1, ERF104, ERF13, ERF14, ERF15, ERF5, ERF53, ERF7, ERG28, ERL1,
ERO1, ERO2, ERS1, ESE1, ESK1, ESL1, ESP, ESP4, ET2, ETG1, ETP2, ETT, EULS3, EXL4, EXL6, EXL7, EXLA3, EXO, EXO70A3, EXO70B1, EXO70B2, EXO70C2, EXO70E1, EXO70E2, EXO70F1,
EXO70H1, EXO70H2, EXO70H4, EXO70H5, EXP3, EXPA1, EXPA10, EXPA14, EXPA19, EXPA23, EXPA4, EXPA6, EXPA9, EXPB1, EXT-like, EXT13, EXT3, EXT4, F8H, FAB1A, FAB1B, FAB1C, FAB1D, FAD2, FAD6,
FAF1, FAF2, FAF4, FAH1, FANCM, FAR1, FAR4, FAR8, FAS1, FAS2, FaTA, FATB, FBA4, FBD1, FBH2, FBH4, FBP7, FBR12, FBS1, FBS3, FBW2, FC2, FD, FDM1, FDM3,
FDM4, FDM5, FEI1, FER4, FEZ, FH19, FH4, Fh5, FH6, FH8, FHL, FHY1, FHY3, FIM5, FIP1, FIP2, FLA1, FLA5, FLC, FLDH, FLOT1, FLP, FLS4, FMA, FMO GS-OX3,
FMO GS-OX4, FMO1, FNR1, FP3, FQR1, FRA8, FRB1, FRK1, FRL2, FRO1, FRO2, FRO3, FRO5, FRO8, FRS2, FRS3, FRS4, FRS7, FRU, FT, FTSH1, FTSH8, FTSZ2-2, FUC95A, FUM1,
FUS3, FUS5, FUS6, FUT10, FUT3, FUT4, FUT6, FUT8, FYD, FYPP1, FZL, G-TMT, G18E, G18F, G2484-1, G3Pp1, G3Pp3, G6PD5, G6PD6, GA20OX1, GA20OX2, GA20OX3, GA20OX5, GA2OX2, GA2OX4,
GA2OX7, GA3OX1, GAD, GAD2, GAD4, GAE1, GAE3, GALS3, GAMMA CAL1, GAMMA-ADAPTIN 1, GAMMA-TIP, GAMT2, GAPA-2, GAPC1, GAPCP-1, GAPCP-2, GASA1, GASA4, GASA5, GASA6, GAT1_2.1, GATA13, GATA16, GATA19, GATA20,
GATA26, GATA27, GATA3, GATA5, GATA9, GATL10, GATL2, GATL3, GATL5, GBF3, GBF6, GC1, GC4, GC6, GCD1, GCP4, GCS1, GCT, GDAP1, GDH1, GDH2, GDH3, GDI1, GDI2, GDPD3,
GDPD6, GDU1, GDU2, GDU3, GDU5, GDU6, GEA6, GEM, GER1, GER2, GEX2, GFAT, GGH1, GGH2, GGH3, GGPS4, GGT1, GH3.17, GH9A4, GH9B10, GH9B13, GH9B16, GH9B17, GH9B8, GH9B9,
GH9C2, GH9C3, GHS1, GID1C, GIK, GIL1, GIS, GK-1, GL22, GLB3, GLE1, GLIP1, GLIP2, GLIP4, GLIP5, GLK2, GLN1;4, GLOX1, GLP4, GLP5, GLP6, GLP8, GLR1.1, GLR1.3, GLR1.4,
GLR2, GLR2.1, GLR2.2, GLR2.5, GLR2.6, GLR2.7, GLR2.8, GLR5, GLTP2, GLTP3, GLU1, GLU2, GLY3, GMI1, GMII, GNC, GNL1, GolS1, GolS2, GolS3, GolS4, GolS5, GONST4, GOS12, GOX3,
GP ALPHA 1, GPAT1, GPAT2, GPAT6, GPAT7, GPAT9, GPDHp, GPK1, GPT2, GPX2, GPX3, GPX5, GPX7, GR-RBP5, GR1, GRF10, GRF13, GRF3, GRF4, GRF5, GRF6, GRF7, GRF8, GRI, GRIK1,
GRIK2, GRL, GRP17, GRP19, GRP2, GRP20, GRP2B, GRP3S, GRP9, GRX4, GRXC2, GRXS13, GS2, GSA1, GSA2, GSK1, GSL03, GSL09, GSO2, GSR 1, GSR2, GSTF10, GSTF2, GSTF6, GSTF7,
GSTF9, GSTU10, GSTU11, GSTU18, GSTU23, GSTU26, GSTU27, GSTU3, GSTU8, GSTU9, GT18, GTB1, GTE2, GTE7, GTG1, GTG2, GTR1, GTR2, GulLO2, GUN4, GUS1, GUS2, GUT2, GXM3, GXMT1,
GYRB2, HA1, HA11, HA2, HA4, HA5, HA6, HA7, HA9, HAC12, HAC4, HAC5, HAE, HAI1, HAK5, HAL3A, HAM2, HAOX1, HAP13, HAP6, HAP8, HAT1, HAT14, HAT2, HAT22,
HAT3, HAT9, HB-1, HB-12, HB-2, HB-3, HB-7, HB1, HB16, HB17, HB18, HB21, HB22, HB23, HB24, HB30, HB34, HB4, HB40, HB5, HB52, HB6, HBP1, HBP5, HBT,
HCA2, HCAR, HCC2, HCD1, HCEF1, HCF107, HCF136, HCF152, HCF164, HCF243, HCF244, HCHIB, HD2C, hda17, HDA18, HDA6, HDA9, HDG1, HDG10, HDG11, HDG2, HDG3, HDG7, HDG8, HDG9,
HDH, HDK, HDS, HEB1, HEMA2, hemb2, hemf2, HEXO3, HGL1, HGO, HINT 2, HIPL2, HIPP20, HIPP22, HIPP25, HIR2, HIRA, HISN6B, HIT1, HIT3, HK1, HKL3, HKT1, HL, HLECRK,
HMA2, HMA3, HMG1, HMG2, HMGB1, HMGB2, HMGB3, HMGB5, HMGS, HMT-1, HMT3, HO3, HO4, HOG1, HOL2, Hop1, HOS10, HOS3-1, HP6, HPT1, HR1, HR2, HR4, HRGP1, HRS1,
HS1, HSF4, HSFA6B, HSFA7A, HSFB3, HSFB4, HSI2, HSK, HSL1, HSP101, HSP17.6II, Hsp70-2, HST, HTA7, HUB1, HUB2, HVA22A, HVA22C, HVA22D, HVA22F, HWI1, HXK1, HXK2, HYD1, HYP1,
I-2, IAA13, IAA14, IAA18, IAA2, IAA28, IAA30, IAA7, IAA8, IAA9, IAGLU, IAMT1, IAR4, IBH1, IBS1, ICK1, ICK3, ICK5, ICK6, ICL, ICME-LIKE2, ICS2, ICU2, IDA, IDD1,
IDD12, IDD4, IDL1, IDL2, IDL3, IDL4, IDL5, IGMT2, IGMT4, IGMT5, IGPD, IIL1, IKU2, ILA, ILL2, ILL3, ILL5, ILL6, ILP1, ILR2, ILR3, IMK2, IMPA-5, IMPA-7, IMS2,
ING1, INT4, IOS1, IP5PII, iPGAM1, iPGAM2, IPK1, IPK2a, IPP2, IPT1, IPT5, IPT7, IQD1, IQD11, IQD14, IQD19, iqd21, IQD22, IQD23, IQD25, IQD26, IQD31, IQD6, IREG3, IRT1,
IRT2, IRX1, IRX12, IRX14, IRX9, ISA1, ISU1, ITPK1, IVD, IWS1, J2, J3, JAC1, JAG, JAL34, JAR1, JASON, JAZ1, JAZ10, JAZ3, JAZ6, JAZ7, JAZ8, JMT, JR1,
JRG21, KAC1, KAN, KAN2, KAN3, KAPP, KAT1, KAT3, KCO3, KCO5, KCR2, KCS1, KCS12, KCS15, KCS18, KCS19, KCS21, KCS5, KCS6, KCS8, KDR, KEA1, KEA3, KEA6, KEU,
KICP-02, Kin3, KING1, KIPK, KLCR3, KMS2, KNAT2, KNAT3, KNAT4, KNAT5, KOR2, KP1, KRP6, KT1, KT2/3, KT5, KTF1, KTI1, KU70, KUP10, KUP11, KUP6, KUP7, KUP9, LAC1,
LAC10, LAC11, LAC17, LAC5, LACS1, LACS3, LACS4, LACS6, LACS9, LAF3, LAG13, LAP6, LARP1a, LARP1c, LARP6a, LAS, LAS1, LAZ1, LBD1, LBD11, LBD13, LBD14, LBD15, LBD16, LBD18,
LBD19, LBD20, LBD21, LBD22, LBD26, LBD31, LBD35, LBD41, LBD5, LBD8, LBD9, LBO1, LCB1, LCB2, LCR12, LCR16, LCR17, LCR19, LCR22, LCR24, LCR25, LCR29, LCR31, LCR33, LCR34,
LCR36, LCR37, LCR38, LCR39, LCR40, LCR46, LCR47, LCR5, LCR54, LCR59, LCR6, LCR60, LCR63, LCR64, LCR71, LCR81, LCR84, LEA14, LEA7, LECRKA4.1, LECRKA4.2, LECRKA4.3, LEJ1, LEW3, LFY,
LHB1B2, LHCB2.1, LHCB2.2, LHCB3, LHT1, LHT7, LHW, LHY, LIG1, LINC1, LINC4, LIP2, LLG3, LNG1, LOB, LOG1, LOG3, LOG4, LOG5, LOG6, LOG7, LOH1, LOH2, LOL1, LOL2,
LON3, LON4, LOV1, LOX1, LOX2, LOX3, LOX4, LOX5, LPA1, LPLAT2, LPPepsilon1, LPPepsilon2, LPPgamma, LPR2, LpxD1, LRL2, LRP1, LRR XI-23, LRS1, LSD1, LSF1, LSH10, LSH2, LSH4, LSM1B,
LSM6A, LSU1, LSU2, LTA3, LTI65, LTI78, LTO1, LUH, LUL3, LUL4, LUP1, LUT2, LYK4, LYK5, LYM2, LZF1, MAA3, MAB1, MAC5A, MAF5, MAG1, MAG2, MAKR1, MAKR5, MAKR6,
MAMI, MAML-4, MAP1B, MAP2A, MAP3KA, MAP65-5, MAP70-3, MAP70-4, MAPKKK13, MAPKKK14, MAPKKK15, MAPKKK16, MAPKKK20, MAPKKK21, MAPKKK5, MAPKKK6, MAPR3, MAPR4, MAX2, MBD1, MBD10, MBD11, MBD7, MBD9, MBR1,
MC2, MC3, MC4, MCA2, MCCB, MCM5, MCT1, MDA1, MDAR1, MDAR4, MDAR6, MDHAR, MEB2, MED10A, MED21, MED31, MED6, MEE13, MEE16, MEE21, MEE22, MEE23, MEE26, MEE29, MEE3,
MEE32, MEE34, MEE39, MEE40, MEE47, MEE55, MEE56, MEF8, MEK1, MEKK1, MEMB11, MENG, MES1, MES12, MES14, MES15, MES17, MET1, MET18, MGE1, MGH3, MGL, MGP, MGP3, MGT1,
MGT4, MGT5, MIF1, MIF2, MIF3, MIM, MIOX2, MIOX4, MIPS1, MIPS3, MIR156c, MIR156d, MIR156e, MIR157a, MIR159a, MIR159c, MIR160a, MIR160b, MIR162a, MIR165a, MIR166a, MIR166d, MIR166e, MIR166f, MIR166g,
MIR167a, MIR168a, MIR169e, MIR169f, MIR169h, MIR169i, MIR171b, MIR172b, MIR172e, MIR173, MIR319a, MIR319c, MIR390a, MIR390b, MIR394b, MIR395b, MIR396a, MIR396b, MIR397a, MIR399a, MIR400, MIR408, MIR414, MIR419, MIR426,
MIR447b, MIR472, MIR773a, MIR777, MIR778, MIR781a, MIR827, MIR828, MIR829, MIR830, MIR832, MIR836, MIR839, MIR842, MIR844, MIR845a, MIR851, MIR858a, MIR862, MIR863, MIR867, MIR869, MIS12, MIZ1, MKK2,
MKK4, MKK5, MKP1, MKS1, ML2, MLH3, MLO10, MLO12, MLO14, MLO15, MLO2, MLO3, MLO4, MLP165, MLP168, MLP28, MLP328, MMD1, mMDH2, MMH-1, MMZ3, MNS2, MNS3, MOB1-like, MOD1,
MOM, MORF4, MOS11, MOS14, MOS7, MP, MPK17, MPK18, MPK2, MRE11, MRH1, MRH2, MRL1, MRLK, MRN1, MRPL11, MS2, MS5, mSFC1, MSH1, MSH3, MSL9, MSR2, MSRB8, MSRB9,
MSS1, MT1A, MT1C, mtACP2, MTHFR1, MTHFR2, MTM1, MTM2, MTPA1, MTPA2, MUB2, MUB4, MUB5, MUM4, MUR1, MUR4, MVD1, MVP1, MYA1, MYA2, MYB1, MYB10, MYB102, MYB104, MYB107,
MYB108, MYB109, MYB112, MYB114, MYB116, MYB118, MYB119, MYB12, MYB13, MYB15, MYB16, MYB17, MYB19, MYB2, MYB21, MYB23, MYB26, MYB27, MYB28, MYB29, MYB3, MYB30, MYB32, MYB36, MYB37,
MYB39, MYB3R-3, MYB4, MYB41, MYB42, MYB43, MYB45, MYB46, MYB47, MYB48, MYB49, MYB4R1, MYB50, MYB51, MYB53, MYB55, MYB56, MYB57, MYB58, MYB59, MYB6, MYB61, MYB62, MYB63, MYB64,
MYB66, MYB68, MYB69, MYB7, MYB70, MYB73, MYB78, MYB79, MYB82, MYB84, MYB85, MYB86, MYB87, MYB9, MYB92, MYB93, MYB94, MYB96, MYB98, MYB99, MYBL2, MYBR1, MYC3, NAC001, NAC011,
NAC019, NAC020, NAC023, NAC025, NAC038, NAC042, NAC044, NAC046, NAC047, NAC048, NAC052, NAC060, NAC061, NAC062, NAC066, NAC069, NAC071, NAC074, NAC076, NAC077, NAC083, NAC085, NAC086, NAC090, NAC094,
NAC096, NAC100, NAC105, NAC2, NAC6, NAD-ME2, NADK1, NADK2, NADP-ME2, NAGS2, NAK, NAKR2, NAP1;2, NAP1;3, NAP1;4, NAS1, NAS2, NAS4, NAT12, NAT7, NAXT1, NCBP, NCED2, NCED3, NCED5,
NCED6, NCS1, NDB1, NDB3, NDB4, NdhT, NDL2, NDL3, NDPK1, NDPK2, NDR1, NEK1, NEK2, NEK5, NEK6, Nek7, NERD, NET1A, NET1B, NET1C, NET1D, NET2B, NET4A, NF-YA10, NF-YA2,
NF-YA3, NF-YA6, NF-YA8, NF-YB5, NF-YB7, NF-YC12, NF-YC3, NF-YC7, NFU1, NFU2, NFXL2, NGA3, NHL1, NHL2, NHL25, NHL3, NHL8, NHO1, NHX4, NIA1, NIA2, NiaP, NIH, NIMIN-2, NIMIN-3,
NIMIN1, NIP1, NIP1;2, NIP3;1, NIP4;2, NIP5;1, NIT2, NIT3, NLA, NLP7, NodGS, NOGC1, NOI, NOL, NOP56, NOV, NOXY38, NP1, nPAP, NPC1, NPR3, NPR4, NPSN12, NPSN13, NPY3,
NPY4, NPY5, NQR, NRAMP5, NRB4, NRP1, NRP2, NRPA1, NRPB10, NRPB12, NRPB2, NRPB3, NRPB4, NRPB7, NRPB8A, NRPC2, NRPD1B, NRPE5, NRPE7, NRT1.1, NRT1.8, NRT1:2, NRT2.2, NRT2.3, NRT2.6,
NRT2:1, NS1, NS2, NSH3, NSH5, NSI, NSL1, NST-K1, NTMC2T2.1, NTMC2T4, NTMC2T5.1, NTMC2T5.2, NTMC2T6.1, NTMC2T6.2, NTRA, NTT1, NUB, NUC, NUDT18, NUDT2, NUDT22, NUDT3, NUDT4, NUDT5, NUDT6,
NUDT8, NUDT9, NUDX13, NUDX19, NUDX25, NUDX26, NUFIP, NVL, NYC1, NYE1, OASA1, OASA2, OASC, OBE1, OBE2, OBF5, OBP2, OBP3, OCT2, OCT6, OEP16-1, OEP6, OFP12, OFP13, OFP18,
OFP5, OFP8, OGG1, OLEO3, OLI2, OPCL1, OPR3, OPT3, OPT4, OPT6, OPT7, OPT9, ORA59, ORC1B, ORC2, ORC5, ORG1, ORP1C, ORP2A, ORP3C, ORP4A, ORP4B, OSB3, OST1, OTP43,
OTP80, OTP86, OVA6, OVA9, OXA1L, OXS2, OZS1, P1R1, p24beta2, P4H2, P4H5, P5CS1, P5CS2, PA200, PAA1, PAE1, PAKRP1, PANK1, PANK2, PAO2, PAO4, PAO5, PAP1, PAP10, PAP13,
PAP14, PAP19, PAP2, PAP20, PAP22, PAP23, PAP25, PAP28, PAP5, PAP8, PAP85, PAP9, PAPS2, PAPS3, PARG2, PAS1, PAT1, PBL1, PBRP, PBS2, PBS3, PC-MYB1, PCAP1, PCR1, PCR2,
PCS1, PCS2, PDC3, PDCB3, PDCB4, PDE135, PDE149, pde194, PDE312, PDE329, PDE337, PDF1.5, PDF2, PDF2.1, PDF2.5, PDIL1-2, PDIL1-6, PDIL5-3, PDIL5-4, PDK, PDLP2, PDLP4, PDLP7, PDLP8, PDR2,
PDV1, PDX2, pEARLI4, PEN1, PEN2, PEN3, PEP7, PEPC1, PEPKR1, PEPKR2, PEPR1, PEPR2, PER4, PERK1, PERK10, PERK14, PERK15, PERK2, PERK6, PERK8, PERK9, PES2, PEX11A, PEX11B, PEX14,
PEX5, PFA-DSP1, PFA-DSP2, PFA-DSP3, PFD3, PFK1, PFK3, PFL, PFT1, PG2, PGAZAT, PGGT-I, PGI1, PGIP1, PGL1, PGL34, PGLCT, PGM, PGP1, PGSIP2, PGSIP3, PGSIP7, PGSIP8, PH1, PHB,
PHB3, PHB4, PHE1, PHO1, PHO2, PHR1, PHS1, PHT1;2, PHT1;3, PHT1;4, PHT1;6, PHT1;9, PHT3;2, PHT3;3, PHT4;3, PHV, PHYC, PHYE, PHYLLO, PI-4KBETA1, PID, PIE1, PIL1, PIL6, PIN1,
PIN6, PIN7, PIP1;4, PIP1C, PIP3, PIP5K1, PIP5K2, PIP5K3, PIRL1, PIRL2, PIRL3, PIRL4, PIRL5, PIRL6, PIRL8, PIS2, PIT1, PK1B, PK3, PKL, PKP-BETA1, PKR2, PLA-I{beta]2, PLAT3, PLC1,
PLC5, PLC8, PLDALPHA1, PLDALPHA2, PLDALPHA3, PLDDELTA, PLL1, PLL2, PLL3, PLL4, PLL5, PLP4, PLP5, PLP6, PLP9, PLSP1, PLT1, PLT2, PMAT1, PMD2, PMDH1, PME31, PME61, PMEAMT, PMEI1,
PMM, PMS1, PMSR2, PMT1, PMT5, PNP-A, PnsL1, PnsL4, POK, POLA2, Pol{lambda}, POM1, POR C, PP2-A10, PP2-A13, PP2-A14, PP2-A15, PP2-A3, PP2-A5, PP2-A7, PP2-A8, PP2-A9, PP2-B1, PP2-B13, PP2-B14,
PP2-B5, PP2-B6, PP2-B8, PP2A, PP2AA2, PP2C5, PP2C52, PP2C74, PPa4, PPa6, PPAN, PPC1, PPC2, PPC4, PPCK1, PPH, PPI2, PPK1, pPLAIIIbeta, PPOX, PPX1, PPX2, PR-1-LIKE, PR1, PRA1.B2,
PRA1.B6, PRA1.F4, PRA1.G2, PRAF1, PRE5, PREP1, PREP2, PRHA, PRK, PRL, PRMT4A, PRN, PROPEP1, PROPEP3, PROPEP6, PRORP2, PROT1, PROT2, PRP1, PRP4, PRP40A, PRP40B, PRP40C, PRR1, PRR5,
PRR7, PRS2, PRX52, PRXCA, PRXCB, PRXR1, PSAH-1, PSB29, PSBQ-2, PSBR, PSBW, PSD1, PSD3, PSEUDOSRKA, PSF1, PSI-P, PSK2, PSK4, PSK5, PSK6, PSKR1, PSKR2, PSRP3/1, PSY1, PSY1R,
PTAC12, PTAC18, PTB1, PTB3, PTF1, PTR1, PTR2, PTR3, PTR4, PTR5, PUB12, PUB14, PUB17, PUB18, PUB22, PUB23, PUB24, PUB25, PUB26, PUB29, PUB4, PUB43, PUB54, PUCHI, PUM11,
PUM13, PUM19, PUM24, PUM6, PUM8, PUMP1, PUP1, PUP10, PUP14, PUP15, PUP19, PUP2, PUP7, PUP8, PUR ALPHA-1, PUR5, PUX2, PXMT1, PXY, PYD1, PYD2, PYD4, PYK10, PYL4, PYL6,
QQT1, QRT2, QRT3, QS, QSOX1, QSOX2, QWRF2, RA-5, RAB7B, RABA1b, RABA1e, RABA2c, RABA2D, RABA4B, RABA5d, RABA6b, RABB1a, RABC2A, RABC2b, RABG3B, RABH1d, RAD5, RAD50, RAD51C, RAD54,
RALFL11, RALFL30, RALFL31, RALFL32, RALFL33, RALFL34, RALFL9, RAN1, RAN4, RAP, RAP2.10, Rap2.6L, RAP2.7, RAP2.9, RAPTOR1, RAPTOR2, RAV1, RAV2, RAX2, RBCS1A, RBE, RBK1, RBL, RBL1, RBOH F,
RBOHA, RBOHD, RBP-DR1, RBP31, RBP45A, RBP47A, RBP47C, RBP47C', RBR1, RCA, RCD1, RD21A, RD22, RD26, RDM4, RDUF1, RDUF2, RECA1, RECA2, RECQ4A, RECQ4B, RECQSIM, REF4, REP, REV,
REV1, REV3, RFC1, RFC3, RFL1, RFO1, RFR1, RGA1, RGD3, RGE1, RGF1, RGF2, RGF7, RGF8, RGL3, RGLG2, RGLG4, RGP1, RGP2, RGS1, RGTA2, RGTB1, RGXT2, RGXT3, RHA1,
RHD2, RHD3, RHF1A, RHF2A, RHM1, RHS19, RHS8, RIC10, RIC2, RID3, RIF10, RIN13, RIN2, RIN3, RIN4, RING, RIP2, RIP4, RIPK, RK1, RK2, RK3, RKD1, RKD3, RKD4,
RKF1, RKL1, RL3, RLK1, RLK4, RLM3, RLP11, RLP13, RLP14, RLP15, RLP16, RLP18, RLP19, RLP2, RLP20, RLP21, RLP22, RLP23, RLP24, RLP28, RLP30, RLP31, RLP33, RLP34, RLP35,
RLP36, RLP37, RLP38, RLP4, RLP44, RLP47, RLP49, RLP50, RLP52, RLP53, RLP56, RLP7, RLP9, RLT2, RMA1, RMA2, RMR1, RNEE/G, RNR1, ROD1, ROPGAP3, ROPGEF1, ROPGEF11, ROPGEF12, ROPGEF14,
ROPGEF2, ROPGEF3, ROPGEF4, ROPGEF5, ROPGEF6, ROPGEF7, ROS3, ROT3, ROT4, RPA70D, RPB5D, RPK1, RPL21C, RPL23AA, RPL23AB, RPL3B, RPM1, RPN1A, RPN8A, RPP13, RPP27, RPP5, RPS14, RPS2, RPS4,
RPS5, RPS6, RPT2a, RPT5B, RR10, RR12, RR21, RR24, RR3, RRA3, RRP41L, RRTF1, RS2Z32, RS41, RSH1, RSH2, RSH3, RSH4, RSR4, RSW10, RSY3, RSZ22, RTFL1, RTFL11, RTFL12,
RTFL14, RTFL2, RTFL21, RTFL4, RTFL6, RTFL7, RTFL8, RTL1, RTL2, RTM1, RTV1, RUG1, RUP1, RUP2, RUS2, RUS6, RUXF, RVE8, RWP1, RXW8, S6K2, SAB, SAC3A, SAC3C, SAC52,
SAC9, SAD1, SADHU1-2, SADHU10-1, Sadhu4-2, SADHU5-2, SADHU9-1, SAE2, SAG101, SAG20, SAG21, SAG24, SAL1, SAM-2, SAMC2, SAMTL, SAP, SAP10, SAP5, SAP7, SAR1, SAR1B, SAR3, SARK, SAUL1,
SAUR15, SAUR21, SAUR36, SAUR63, SAUR9, SAY1, SBE2.2, SBH1, SBH2, SBP3, SBPASE, SBT3.5, SBT4.12, SBT5.4, SC3, SCA3, SCAMP5, SCE1, SCI1, SCL1, SCL13, SCL28, SCL3, SCN1, SCP2,
SCPL11, SCPL12, SCPL13, SCPL15, scpl18, SCPL19, scpl20, scpl21, scpl22, scpl25, scpl26, SCPL27, scpl28, SCPL32, SCPL34, scpl39, scpl41, scpl46, scpl47, scpl48, SCPL51, SCPL7, SCRL10, SCRL12, SCRL19,
SCRL20, SCRL21, SCRL23, SCRL25, SCRL28, SCRL9, SD1-29, SD2-5, SDD1, SDE5, SDG14, SDG16, SDG2, SDG25, SDG29, SDG37, SDG38, SDG4, SDH1-2, SDH4, SDH6, SDH7, SDP6, SDR2, SDR3,
SDR5, SDS, SE, SEC, SEC10, SEC14, SEC15A, SEC5A, SEC5B, SEC6, SEC8, SECE1, SEH, SEN1, SERK2, SERK4, SERK5, SERPIN1, SETH3, SEX4, SFC, SFH3, SFP1, SGB1, SGR4,
SGR9, SGT, SGT1A, SHB, SHB1, SHI, SHM2, SHM3, SHM7, SHN2, SHOT1, SHP1, SHP2, SHS1, SHV2, SHV3, SIB1, SIB2, SIEL, SIGA, SIK1, SINAT2, SIP1, SIP1A, SIP2;1,
SIZ1, SK 11, SK11, SK15, SK18, SK2, SK32, SK41, SK5, SK6, SKIP16, SKIP2, sks10, sks12, sks14, sks16, sks3, sks4, SKS6, sks7, sks8, sks9, SLD1, SLD5, SLK1,
SLOMO, SLY2, SMAP1, smB, SMC3, SMT1, SMT2, SMT3, SMZ, SNAP29, SNAP30, SNAP33, SNG1, SNL1, SNL2, SNL3, SNL4, SnRK1.3, SNRK2-8, SNRK2.3, SNRK2.4, SNX1, SNZ, SOB5, SOBIR1,
SOFL1, SOM, SOS1, SOS2, SOS3, SOT17, SOX, SP1L3, SP1L4, SPA3, SPC98, SPDS3, SPHK2, SPI, SPIK, SPL1, SPL12, SPL7, SPP, SPP1, SPP2, SPPA, SPPL3, SPPL4, SPPL5,
SPS1F, SPS2, SPT1, SPT42, SPX4, SQD1, SQD2, SQP1, SR1, SRC2, SRD2, SRF3, SRF5, SRFR1, SRG1, SRO1, SRO2, SRO4, SRO5, SRP3, SRR1, SRS2, SRS3, SRS6, SRS7,
SS1, SS3, SSL3, SSP, SSP4, SSP5, ST4B, STI, STIPL1, STM, STN7, STO, STP1, STP14, STP2, STP4, STT3A, STY17, STY8, STZ, SUB, SUC1, SUC2, SUC8, SULTR1;2,
SULTR1;3, SULTR3;1, SULTR3;4, SULTR3;5, SULTR4;1, SUMM2, SUN1, SUP, SUR1, SUS1, SUS3, SUS5, SUS6, SUVH6, SUVH7, SUVR1, SUVR2, SUVR4, SUVR5, SVL2, SVP, SWA1, SWEET11, SWEET12, SWEET13,
SWEET2, SWEET3, SWEET6, SWEET7, SWEET8, SWEET9, SWI3B, SYCO ARATH, SYN2, SYP111, SYP112, SYP121, SYP122, SYP125, SYP131, SYP32, SYP42, SYP73, SYTB, SYTD, SZF1, TAC1, TADA, TAF14, TAF2,
TAF6B, TAG1, TAO1, TAP38, TAP46, TAR1, TAR2, TAS1A, TAS1B, TAS1C, TAS2, TAS3, TAS3b, TAT3, TAT7, TBL10, TBL15, TBL2, TBL21, TBL22, TBL23, TBL24, TBL28, TBL37, TBL39,
TBL41, TBL42, TBL45, TBL7, TBL8, TBP1, TCH3, TCL2, TCP1, TCP12, TCP16, TCP20, TCP24, TCP3, TCP4, TCP8, TCX2, TDP1, TDR1, TDX, TEJ, TEL1, TEL2, TERT, TES,
TET13, TET14, TET4, TET5, TET7, TFIIS, TFL1, TGA1, TGA3, TGA6, TGA9, TGG1, TGG3, TGH, TH7, TH8, TH9, THA1, THAS1, THE1, THO7, THX, THY-2, TI1, TIC,
TIC110, Tic32-IVa, TIC40, TIF3H1, TIL, TIL1, TIL2, TIM, TIM17-3, TIM23-3, TIM44-2, TIM9, TIP1, TIP1;3, TIP2, TIP3;1, TIP4;1, TK1b, TKI1, TLL1, TLP1, TLP10, TLP4, TLP5, TLP7,
TLP8, TMAC2, TMKL1, TMN1, TMN7, TMT3, tny, TO2, TOC64-III, TOC64-V, TOE2, TOM22-V, TOP1ALPHA, TOP1BETA, TOPII, TOPP1, TOPP2, TOPP8, TOR, TPC1, TPK1, TPP, TPP2, TPPB, TPPD,
TPPE, TPPG, TPPH, TPPI, TPPJ, TPR1, TPR10, TPR12, TPR13, TPR15, TPR3, TPR6, TPR7, TPS04, TPS1, TPS10, TPS11, TPS12, TPS14, TPS21, TPS3, TPS8, TPS9, TPST, TRANS11,
TRE1, TRFL1, TRFL10, TRFL3, TRFL5, TRFL6, TRFL9, TRH1, TRI, TRM13, TRM14, TRM17, TRM18, TRM21, TRM22, TRM23, TRM25, TRM27, TRM3, TRM34, TRM4, TRM5, TRM8, TRM9, TRN1,
TRN2, TROL, TRP1, TRY, TSA1, TSBtype2, TSD2, TT1, TT10, TT12, TT2, TTA1, TTL, TTL2, TTL3, TTL4, TTN1, TTN5, TTN7, TTN8, TUA4, TUB1, TUB2, TUB8, Tudor1,
TWD1, TWN2, TY1, TZP, U2.2, U2.5, U2B'', U6-1, UAP56a, UBA 2, UBC10, UBC12, UBC14, UBC17, UBC20, UBC22, UBC25, UBC26, UBC30, UBC33, UBC34, UBC36, UBC6, UBP11, UBP12,
UBP15, UBP1A, UBP1B, UBP21, UBQ10, UBQ14, UBQ3, UBQ9, UCC2, UCH1, UCN, UCNL, UCP5, UGD2, UGE2, UGE3, UGLYAH, UGP1, UGP2, UGT71B5, UGT71C1, UGT71D1, UGT72E3, UGT73B2, UGT73B5,
UGT74F1, UGT74F2, UGT75B1, UGT76B1, UGT78D3, UGT80B1, UGT84B2, UGT85A7, ULP1D, UMAMIT10, UMAMIT13, UMAMIT20, UMAMIT27, UMAMIT29, UMAMIT31, UMAMIT35, UMAMIT39-psi, UMAMIT40, UMAMIT42, UNE2, UNE7, UPF3, UPL2, UPL4, UPL5,
UPL7, UPS2, UPS3, UPS5, URH1, USPL1, UTR2, UTR3, UTR6, UTr7, UVH3, UVI4-LIKE, UVR3, UVR8, UXS3, UXS4, UXS5, UXS6, VAB2, VAMP711, VAMP725, VAMP727, VAMP728, VAP27-1, VAT1,
VCL1, VCR, VDAC1, VDAC3, VEL1, VFB2, VGDH2, VGT1, VHA-A, VHA-A1, VHA-A2, VHA-A3, VHA-C3, VIK, VIP2, VIP4, VIP5, VLN2, VLN4, VMA10, VND1, VOZ2, VPS11, VPS15, VPS2.3,
VPS26A, VPS28-2, VPS35B, VPS35C, VPS37-1, VPS41, VPS46.2, VPS54, VRN1, VRN5, VSP1, VSP2, VSR5, VSR6, VSR7, VTC2, VTC5, WAG2, WAK2, WAKL1, WAKL10, WAKL2, WAKL4, WAKL5, WAKL6,
WAT1, WAVE2, WAVE5, WAVH2, WEB1, WES1, WIH2, WIN1, WIP1, WIP3, WIP4, WIT1, WLIM1, WNK1, WNK10, WNK2, WNK3, WNK4, WNK7, WNK8, WOL, WOX1, WOX10, WOX13, WOX14,
WOX4, WOX7, WOX8, WPP2, WR3, WRKY11, WRKY14, WRKY15, WRKY17, WRKY21, WRKY22, WRKY23, WRKY26, WRKY27, WRKY28, WRKY29, WRKY3, WRKY30, WRKY31, WRKY32, WRKY33, WRKY34, WRKY38, WRKY4, WRKY40,
WRKY41, WRKY42, WRKY46, WRKY48, WRKY49, WRKY50, WRKY51, WRKY53, WRKY58, WRKY60, WRKY62, WRKY7, WRKY71, WRKY72, WRKY75, WRKY8, WRKY9, WRR4, WSD1, WTF1, WTF9, WUS, XBAT31, XBAT33, XBAT34,
XEG113, XF1, XI-I, XIA, XIB, XIC, XIF, XIH, XLG3, XND1, XPB1, XRI1, XTH10, XTH18, XTH2, XTH21, XTH24, XTH28, XTH30, XTH31, XTH33, XTH7, XTR6, XXT5, XYL1,
XYP2, Y14, YAB3, YAB5, YAK1, YDA, YLS2, YLS5, YLS7, YLS9, YSL5, YSL6, YSL7, YUC10, YUC2, YUC3, YUC4, YUC5, YUC8, ZAC, ZAP1, ZAR1, ZAT11, ZAT6, ZAT7,
ZCF125, ZCF37, ZEU1, ZF1, ZF14, ZF2, ZFHD1, ZFN2, ZFP1, ZFP5, ZFP7, ZFP8, ZIGA4, ZIP10, ZIP11, ZIP2, ZIP4, ZIP7, ZIP9, ZPR1, ZPR4, ZR3, ZTL, ZW18, ZW9,
ZWI, ZYP1a, ZYP1b
